Organism: Mus musculus
Source: Enrichr library MGI Mammalian Phenotype Level 4 2024
Set type: genes associated with a phenotype
Resource: http://www.informatics.jax.org/

Genes (14):
Hoxa3, Tbx21, Prdx6, Igf1, Fgf10, Scgb1a1, Ift74, Eda, Jmjd6, Dsg3, Tlr4, Rag1, Dync2h1, Shh

Gene set: Abnormal Respiratory System Morphology MP:0002132
